Phenotype: lipid digestion
Species: Danio rerio
Database: ZFIN single-gene phenotypes, by affected structure or process
Description: The whole of the physical, chemical, and biochemical processes carried out by living organisms to break down ingested lipids into components that may be easily absorbed and directed into metabolism.
Identifier: GO:0044241
Parent terms: is a digestion
Aspect: biological process

Genes whose perturbation gives this phenotype (1):
- vps51 (VPS51 subunit of GARP complex): (disrupted) vps51<p9emcf/p9emcf> ZDB-PUB-060412-3
